Organism: Homo sapiens
Source: MSigDB 2026.2.Hs, WikiPathways

Members (6):
FADS2, ELOVL2, ELOVL5, ACE2, FADS1, ACOT2

Gene list: WP_LINOLEIC_ACID_METABOLISM_AFFECTED_BY_SARS_COV_2
Linoleic acid metabolism affected by SARS CoV 2
Exact source: WP4853
